# geleophysic dysplasia 1

Organism: Homo sapiens
Source: GenCC gene-disease validity submissions

Genes (1):
- ADAMTSL2 (ADAMTS like 2): strong (autosomal recessive, Ambry Genetics); strong (autosomal recessive, Labcorp Genetics (formerly Invitae)) PMID:18677313 PMID:21415077; definitive (autosomal recessive, G2P) PMID:18677313 PMID:21415077; strong (autosomal recessive, PanelApp Australia) PMID:20301776 PMID:21415077

Identifier: MONDO:0009269
